Organism: Xenopus tropicalis
Source: Gene Ontology annotations
Aspect: biological process
Evidence codes: IBA biological aspect of ancestor

Genes annotated directly (2):
- nol9 (nucleolar protein 9): involved in, IBA
- rpl37 (ribosomal protein L37): involved in, IBA

GO term: cleavage in ITS2 between 5.8S rRNA and LSU-rRNA of tricistronic rRNA transcript (SSU-rRNA, 5.8S rRNA, LSU-rRNA)
Endonucleolytic cleavage within ITS2 between the 5.8S rRNA and the LSU-rRNA of an rRNA molecule originally produced as a tricistronic rRNA transcript that contained the Small SubUnit (SSU) rRNA, the 5.8S rRNA, and the Large SubUnit (LSU) rRNA, in that order, from 5' to 3' along the primary transcript.
Identifier: GO:0000448
Synonyms: cleavage in ITS2 of tricistronic rRNA transcript to separate 5.8S and LSU rRNAs (SSU-rRNA, 5.8S rRNA, LSU-rRNA)
Parent terms: is a endonucleolytic cleavage of tricistronic rRNA transcript (SSU-rRNA, 5.8S rRNA, LSU-rRNA); part of maturation of LSU-rRNA from tricistronic rRNA transcript (SSU-rRNA, 5.8S rRNA, LSU-rRNA); part of maturation of 5.8S rRNA from tricistronic rRNA transcript (SSU-rRNA, 5.8S rRNA, LSU-rRNA)
